GO term: protein monoubiquitination
Species: Nakaseomyces glabratus CBS 138
Database: Gene Ontology annotations
Description: Addition of a single ubiquitin group to a protein.
Identifier: GO:0006513
Synonyms: protein monoubiquitinylation; protein monoubiquitylation
Parent terms: is a protein ubiquitination
Aspect: biological process
Evidence codes: IMP mutant phenotype; ISO sequence orthology

Genes annotated directly (3):
- PEX4 (E2 ubiquitin-protein ligase peroxin 4): acts upstream of or within, ISO PMID:16978390
- BRE1 (E3 ubiquitin-protein ligase BRE1): acts upstream of or within, IMP PMID:40850399
- RAD6 (E2 ubiquitin-conjugating protein RAD6): acts upstream of or within, IMP PMID:40850399
